Relations of Homo sapiens GLYR1 in MSigDB transcription factor motif sets, through Pathway Commons

GLYR1 has its expression controlled by ARNT; ATF2; ATF3; CREB1; E4F1; FOXF2; LEF1; MAX; MECOM; MYC; NR1H4; NR3C1; PAX3; RORA; RREB1; SPI1; TFCP2.